Organism: Homo sapiens
Source: Enrichr library Rummagene signatures
Set type: gene sets mined from supplementary tables of open-access papers
Resource: https://rummagene.com/

Labelled down (10):
- MYBL1 (MYB proto-oncogene like 1)
- PDXP (pyridoxal phosphatase)
- CXCL12 (C-X-C motif chemokine ligand 12)
- RARA (retinoic acid receptor alpha)
- RBM24 (RNA binding motif protein 24)
- RRS1 (regulator of ribosome synthesis 1)
- SIAH2 (siah E3 ubiquitin protein ligase 2)
- KCTD6 (potassium channel tetramerization domain containing 6)
- GREB1 (growth regulating estrogen receptor binding 1)
- TPBG (trophoblast glycoprotein)

Gene list: PMC8967035-pone.0262378.s009.xlsx-ful down-T47D
Study: PMC8967035
